RNF144B (Homo sapiens): relations recorded in MSigDB transcription factor motif sets

RNF144B has its expression controlled by BACH1; BACH2; GATA1; HNF4A; HSF1; HSF2; JUN; NF1; PITX2; RORA; SMAD1; TP53 [PMID 12853982].